Organism: Mus musculus
Source: miEAA, miRPathDB GO Cellular component mature

microRNAs (1):
- mmu-miR-653-5p

microRNA set: perikaryon
